Phenotype: increased fasting circulating glucose level
Species: Rattus norvegicus
Database: Rat Genome Database, Mammalian Phenotype annotations
Description: increase in the amount of glucose in the blood at some defined time point after eating compared to controls
Identifier: MP:0013279
Synonyms: increased fasted circulating glucose level
Parent terms: is a increased circulating glucose level; is a abnormal fasting circulating glucose level

Genes whose perturbation gives this phenotype (2):
- Tbc1d1 (TBC1 domain family member 1): PMID:28177704
- Lepr (leptin receptor): PMID:16772326
